PNPLA6 (Homo sapiens): relations recorded in MSigDB transcription factor motif sets

PNPLA6 has its expression controlled by E2F1; FOXI1; FOXL1; FOXN1; GTF2A1; GTF2A2; PAX4.